Relations of Homo sapiens FCHSD2 in curated interaction databases, through Pathway Commons

FCHSD2 interacts with ABCF3 (IntAct/BioGRID) [PMID 25416956, 31515488]; ACAP1 (IntAct/BioGRID) [PMID 32296183]; ANKS1A (BioGRID) [PMID 32296183]; ATPAF2 (IntAct/BioGRID) [PMID 32296183]; BORCS6 (IntAct/BioGRID) [PMID 32296183]; C2orf73 (IntAct/BioGRID) [PMID 18654987]; C9orf78 (IntAct/BioGRID) [PMID 18654987]; CASK (BioGRID/HPRD) [PMID 14627983]; CCDC120 (IntAct/BioGRID) [PMID 32296183]; CCDC158 (IntAct/BioGRID/HPRD) [PMID 16189514]; CCDC183 (IntAct/BioGRID) [PMID 32296183]; CCDC85B (IntAct/BioGRID/HPRD) [PMID 16189514]; CCHCR1 (IntAct) [PMID 32296183]; CCT2 (IntAct/BioGRID) [PMID 18654987]; CDK18 (IntAct) [PMID 32296183]; CFAP36 (IntAct/BioGRID) [PMID 18654987]; CFTR (IntAct) [PMID 36012204]; CHKA (IntAct/BioGRID) [PMID 18654987]; CTAG1A (IntAct/BioGRID) [PMID 32296183]; CTAG1B (IntAct/BioGRID) [PMID 32296183]; DAPP1 (BioGRID) [PMID 21988832]; ELAVL1 (BioGRID) [PMID 19322201]; ENKD1 (IntAct/BioGRID) [PMID 32296183]; FAM9B (IntAct/BioGRID) [PMID 25416956, 31515488]; FGFR3 (IntAct) [PMID 32814053].
FCHSD2 interacts with GOPC (IntAct/BioGRID) [PMID 28514442, 33961781]; GPRASP2 (IntAct/BioGRID) [PMID 32296183]; GSN (IntAct) [PMID 32814053]; HDAC4 (IntAct/BioGRID) [PMID 32296183]; HGS (IntAct/BioGRID) [PMID 26871637]; HOMER1 (IntAct/BioGRID) [PMID 32296183]; HRAS (IntAct) [PMID 32814053]; HSP90AB1 (IntAct/BioGRID) [PMID 18654987]; HSPA5 (IntAct/BioGRID) [PMID 18654987]; HTRA1 (HPRD) [PMID 15101818]; ITSN1 (BioGRID) [PMID 22558309]; ITSN2 (BioGRID) [PMID 22558309]; KIFC3 (IntAct/BioGRID) [PMID 25416956]; LACC1 (IntAct) [PMID 27478939]; LCA5L (IntAct/BioGRID) [PMID 32296183]; LDOC1 (IntAct/BioGRID) [PMID 32296183]; MAGI1 (IntAct/BioGRID) [PMID 14627983, 28514442]; MFAP1 (IntAct) [PMID 32296183]; MNS1 (IntAct/BioGRID) [PMID 32296183]; MRFAP1 (IntAct/BioGRID) [PMID 32296183]; MSL1 (IntAct/BioGRID) [PMID 18654987]; MTUS2 (IntAct/BioGRID) [PMID 21516116, 25416956, 31515488]; PDE4DIP (BioGRID) [PMID 25416956]; PRKAR1B (IntAct/BioGRID) [PMID 32296183]; RIGI (BioGRID) [PMID 32513696].
FCHSD2 interacts with RINT1 (IntAct/BioGRID) [PMID 32296183]; SASS6 (IntAct/BioGRID) [PMID 32296183]; SDHA (IntAct/BioGRID) [PMID 30021884]; SERTAD3 (IntAct/BioGRID) [PMID 32296183]; SH2D4A (IntAct/BioGRID) [PMID 32296183]; SH3BGR (IntAct/BioGRID) [PMID 18654987]; SNX27 (BioGRID) [PMID 34315543]; SNX33 (BioGRID) [PMID 33961781]; SPDL1 (BioGRID) [PMID 30258100]; SRP72 (IntAct/BioGRID) [PMID 18654987]; TLE5 (IntAct/BioGRID) [PMID 32296183]; TSGA10IP (IntAct/BioGRID) [PMID 32296183]; USHBP1 (IntAct/BioGRID) [PMID 32296183]; VCP (IntAct/BioGRID) [PMID 18654987]; VCPIP1 (IntAct/BioGRID) [PMID 18654987]; VPS37C (IntAct/BioGRID) [PMID 32296183]; WAS (BioGRID) [PMID 21988832]; WASL (BioGRID) [PMID 21988832]; ZNF587 (IntAct/BioGRID) [PMID 32296183].